Organism: Mus musculus
Source: miEAA, miRTarBase mature

microRNAs (1):
mmu-miR-24-3p

microRNA set: Sacs
